Organism: Homo sapiens
Source: Harmonizome dataset GeneRIF Biological Term Annotations
Set type: biological term
Association: gene-biological term associations from literature-supported statements describing functions of genes
Measurement: association by literature curation

Genes (320):
ABCB1, ABCC11, ACD, ACVR1, ADAM12, ADAMTS5, ADH1B, ADH1C, ADM, AGER, AHR, AICDA, AIFM1, AKT1, AKT2, ANG, ANGPT1, ANGPT2, ANXA1, AQP1, ARL11, ASAP1, ATF3, ATM, AURKA,
AURKB, B3GNT8, BAD, BAG1, BCL2, BCL2L1, BCL2L14, BECN1, BIRC5, BMF, BMI1, BNIP3, BRCA1, BSG, CADM1, CAMSAP1, CAPN10, CASP3, CASP9, CAV1, CCL7, CCN2, CCNB1, CCND1, CCND3,
CCNE1, CCR5, CCR6, CCR7, CD200, CD200R1, CD24, CD34, CD44, CD82, CDH1, CDK2, CDK4, CDKN1A, CDKN1B, CDKN2A, CFLAR, CHD5, CHFR, CLDN7, CLIC1, CLU, COL1A1, COL4A6, COPS5,
CREBBP, CRKL, CRP, CSNK2A1, CSNK2B, CTCF, CTCFL, CTNNA2, CTNNA3, CTNNB1, CTNNBIP1, CTTN, CXCL1, CXCL12, CXCL8, CXCR2, CXCR4, CYP1A1, CYP2C19, CYP3A4, CYP3A5, DCUN1D5, DHFR, DNMT1, ECM1,
EDN1, EGFR, EIF4A3, EIF4E, EIF4EBP1, ELAVL1, ENDOG, ENG, ENTPD5, EPHA2, EPHX1, ERBB2, ERCC1, ERCC5, ERCC6, ESR2, ETS1, EZR, FAS, FASLG, FGF2, FHIT, FLT1, FLT4, FN1,
FOXM1, FOXN3, FSCN1, GALNT7, GGNBP2, GJA1, GJB2, GLI3, GSTM1, GSTM3, GSTP1, GSTT1, H19, H2AX, H3-4, HDAC2, HDAC6, HES1, HEXA, HGF, HIF1A, HK2, HLA-B, HLTF, HMGA1,
HMGB1, HOTAIR, HOXA9, HPSE, HYAL1, IDO1, IGF1R, IGF2, IGF2BP3, IGF2R, IL13, IL17A, IL6, ILK, ING1, INPP4B, ITGAV, ITGB1, ITGB5, JAG1, KDR, KIF14, KLF5, KLK6, KRT6A,
LGALS1, LGALS3, LGALS7, LGALS7B, LGALS8, LY6D, LYVE1, MAL, MAP1LC3A, MAP2K1, MAP2K4, MAPK1, MAPK3, MCM2, MDK, MDM2, MET, MGST1, MIR106B, MIR126, MIR1297, MIR1303, MIR139, MIR19A, MIR203A,
MIR205, MIR206, MIR21, MIR331, MIR34A, MIR34C, MIR370, MIR375, MIR519A1, MIR603, MIRLET7A1, MKI67, MLH1, MMP1, MMP11, MMP12, MMP13, MMP14, MMP2, MMP20, MMP7, MMP9, MRE11, MSH2, MST1R,
MT2A, MTDH, MTHFR, MTOR, MYB, MYC, MYCT1, NAT2, NDUFA13, NFKB1, NKX2-1, NLK, NME1, NOTCH1, NOTCH3, NRP1, OGG1, P2RX3, PARK7, PCNA, PDCD4, PDCD5, PDPN, PIK3CA, PIN1,
PLAU, POT1, PPIA, PRKCA, PRKD1, PROM1, PSME3, PTEN, PTGS2, PTK2, PTPN11, PVALB, PXN, RAD23B, RAD50, RASSF1, RB1, RELA, RUNX3, RXRA, S100A1, S100A2, S100A4, S100A8, SATB2,
SCN4A, SERPINB5, SH3GL2, SKP1, SKP2, SLC19A1, SLC2A1, SOCS1, SOX2, SPP1, SSTR3, SSTR4, SSTR5, STAT3, STMN1, SYTL2, TAC1, TACR1, TERT, TGFB1, TGM2, TGM3, TIMP1, TIMP2, TLR4,
TNF, TNFRSF6B, TNFSF9, TOP2A, TP53, TP63, TP73, TRPV1, TRPV2, TYMP, TYMS, VEGFA, VEGFC, XIAP, XPC, XRCC1, XRCC3, YWHAE, ZAP70, ZFX

Gene list: laryngeal
